Organism: Homo sapiens
Source: Harmonizome
Proteins participating in complexes by manual literature curation

## RIAM-VASP complex
Genes: APBB1IP, VASP

## APP-TOMM40 complex
Genes: APP, TOMM40

## PLXNA2-RANBPM complex
Genes: PLXNA2, RANBP9

## PLXNA3-RANBPM complex
Genes: PLXNA3, RANBP9

## ITGA5-ITGB4 complex
Genes: ITGA5, ITGB1

## Nmi-Rrn3 complex
Genes: NMI, RRN3

## Pcdha7-Pcdhga3 complex
A protein complex that contains the cell adhesion molecules protocadherin-alpha-v7 and protocadherin-gamma-a3, and is involved in the regulation of protein localization to the plasma membrane. (Gene Ontology, GO_0071189)
Genes: PCDHA7, PCDHGA3

## RANBPM-SMP1 complex
Genes: RANBP9, TMEM50A

## VHL-VDU1-TCEB1-TCEB2 complex
Genes: ELOC, ELOB, USP33, VHL

## Fgf2-Ck2 complex
Genes: CSNK2B, FGF2

## Fgf2-Rsk2 complex
Genes: FGF2, RPS6KA3

## Pcdha7-Pcdhga1 complex
A protein complex that contains the cell adhesion molecules protocadherin-alpha-v7 and protocadherin-gamma-a1, and is involved in the regulation of protein localization to the plasma membrane. (Gene Ontology, GO_0071188)
Genes: PCDHA7, PCDHGA1

## TAJ-NgR1-LINGO-1 signaling complex
Genes: LINGO1, RTN4R, TNFRSF19

## TRIB3-DDIT3 complex
Genes: DDIT3, TRIB3

## BRMS1-RBP1 complex
Genes: ARID4B, BRMS1

## ClpX complex, hexameric
Genes: CLPX

## PLXNA1-RANBPM complex
Genes: PLXNA1, RANBP9

## FKBP12-FK506 complex
Genes: FKBP1A, MTOR

## BRD4-P-TEFb complex
Genes: BRD4, CCNT1, CDK9

## Psd3-Actn1 complex
Genes: ACTN1, PSD3

## Dysferlin-affixin complex
Genes: DYSF, PARVB

## PSD95-FYN-NR2A complex
Genes: DLG4, FYN, GRIN2A

## Pcdha7-Pcdhgb4 complex
A protein complex that contains the cell adhesion molecules protocadherin-alpha-v7 and protocadherin-gamma-b2, and is involved in the regulation of protein localization to the plasma membrane. (Gene Ontology, GO_0071190)
Genes: PCDHA7, PCDHGB4

## GIPC1-LHCGR complex
Genes: GIPC1, LHCGR

## Pcdhga1-Pcdha4 complex
A protein complex that contains the cell adhesion molecules protocadherin-alpha-v4 and protocadherin-gamma-a1, and is involved in the regulation of protein localization to the plasma membrane. (Gene Ontology, GO_0071184)
Genes: PCDHA4, PCDHGA1

## p18-Cdk6 complex
Genes: CDK6, CDKN2C

## ITGB6-FYN-FN1 complex
Genes: FN1, FYN, ITGB6

## PPP2R1A-PPP2R1B-PPP2CA-PPME1-EIF4A1 complex
Genes: EIF4A1, PPME1, PPP2CA, PPP2R1A, PPP2R1B

## PLXNA4-RANBPM complex
Genes: PLXNA4, RANBP9

## Vps29-Vps35-Vps26a complex
Genes: VPS26A, VPS29, VPS35


Collection: CORUM Protein Complexes
